Gene set: regulation of neuromuscular synaptic transmission (GO:1900073)
Species: Caenorhabditis elegans
Database: WormEnrichr library GO Biological Process AutoRIF
Set type: genes linked to the term through PubMed papers that mention both

Genes (39):
snb-1 rep-1 lig-4 puf-9 nsf-1 fsn-1 chc-1 ykt-6 unc-7 unc-25 aex-6 snt-1 eat-5 cav-2 egl-30 rab-3 unc-64 unc-2 emb-27 cav-1 wsp-1 egl-19 unc-13 acr-12 unc-11
ins-4 gar-3 slo-1 frm-3 unc-18 egl-3 casy-1 acr-16 cdc-42 skn-1 ins-6 unc-36 aex-1 unc-52
